pyrimidine ribonucleotide biosynthetic process (GO:0009220)
Drosophila melanogaster, FlyEnrichr library GO Biological Process GeneRIF Predicted zscore

Set type: genes predicted for the term from their co-expression with genes already linked to it

Genes (28):
Ada3, Art1, asun, atms, aurB, Bub3, Caf1-55, Cbp80, Cpsf100, CSN3, csul, Dis3, eIF3e, HDAC1, HDAC3, Hel25E, MRG15, Ns1, Pbp49, polo, pont, Prp19, Snr1, Su(var)205, thoc5,
U2af50, Uba2, wls
